# GO0010033 response to organic substance

Organism: Homo sapiens
Source: miEAA, miRWalk GO mature

microRNAs (60):
- hsa-let-7e-5p
- hsa-miR-1-3p
- hsa-miR-103a-3p
- hsa-miR-106a-5p
- hsa-miR-106b-5p
- hsa-miR-10a-5p
- hsa-miR-122-5p
- hsa-miR-1229-3p
- hsa-miR-124-3p
- hsa-miR-125b-5p
- hsa-miR-149-5p
- hsa-miR-155-5p
- hsa-miR-16-5p
- hsa-miR-17-5p
- hsa-miR-181a-5p
- hsa-miR-182-5p
- hsa-miR-186-5p
- hsa-miR-18a-3p
- hsa-miR-192-5p
- hsa-miR-193b-3p
- hsa-miR-197-3p
- hsa-miR-200b-3p
- hsa-miR-203a-3p
- hsa-miR-20a-5p
- hsa-miR-21-5p
- hsa-miR-221-3p
- hsa-miR-222-3p
- hsa-miR-24-3p
- hsa-miR-26b-5p
- hsa-miR-27b-3p
- hsa-miR-30a-5p
- hsa-miR-30e-5p
- hsa-miR-320a-3p
- hsa-miR-324-3p
- hsa-miR-324-5p
- hsa-miR-330-5p
- hsa-miR-335-5p
- hsa-miR-340-3p
- hsa-miR-340-5p
- hsa-miR-342-3p
- hsa-miR-34a-5p
- hsa-miR-34b-5p
- hsa-miR-373-3p
- hsa-miR-375-3p
- hsa-miR-377-3p
- hsa-miR-378a-3p
- hsa-miR-433-3p
- hsa-miR-484
- hsa-miR-505-5p
- hsa-miR-615-3p
- hsa-miR-7-5p
- hsa-miR-744-5p
- hsa-miR-769-5p
- hsa-miR-877-5p
- hsa-miR-92a-3p
- hsa-miR-92b-3p
- hsa-miR-93-3p
- hsa-miR-935
- hsa-miR-941
- hsa-miR-96-5p
